decreased pulmonary alveolus wall thickness
Mus musculus, Mouse Genome Informatics, Mammalian Phenotype annotations of single-gene genotypes

decrease in the width of the tissue that encloses the alveolar space of the lung

Identifier: MP:0014474
Synonyms: reduced pulmonary alveolus wall thickness; thin pulmonary alveolar wall
Parent terms: is a abnormal pulmonary alveolus wall morphology

Genes whose perturbation gives this phenotype (4):
- Timp3 (tissue inhibitor of metalloproteinase 3): Timp3<tm1Rkho>/Timp3<tm1Rkho> PMID:19128402
- Slc35c1 (solute carrier family 35, member C1): Slc35c1<tm1Cknr>/Slc35c1<tm1Cknr> PMID:17276979
- Fbn1 (fibrillin 1): Fbn1<Tsk>/Fbn1<+> PMID:6971670
- Wwtr1 (WW domain containing transcription regulator 1): Wwtr1<tm1Hku>/Wwtr1<tm1Hku> PMID:19498055
